Compound: PD178913
Species: Homo sapiens
Database: Probes & Drugs

Targets (6):
- ADRA2C (adrenoceptor alpha 2C): biochemical pActivity 7.4
- ADRA1A (adrenoceptor alpha 1A): biochemical pActivity 6.31
- ADRA1B (adrenoceptor alpha 1B): biochemical pActivity 6.2
- ADRA1D (adrenoceptor alpha 1D): biochemical pActivity 6.2
- ADRA2A (adrenoceptor alpha 2A): biochemical pActivity 7.4
- ADRA2B (adrenoceptor alpha 2B): biochemical pActivity 7.4
